# PIGU

Organism: Homo sapiens
Source: Enrichr library BioPlex 2017
Set type: proteins that physically interact with the named protein or belong to its complex
Resource: http://bioplex.hms.harvard.edu/

Genes (10):
CDH13 CLEC5A LYPD3 NECTIN4 PIGK PIGT SLC6A15 SPPL2B VNN2 YIPF3
